# PDPK1 (3-phosphoinositide dependent protein kinase 1)

Organism: Homo sapiens
Source: KEA3, GTEx.coexp library
Content: genes co-expressed with the kinase across GTEx samples

Co-expressed genes (300):
AAK1, AASDHPPT, ACSL6, ACTL6B, ACTR3B, ADCY1, ADD2, ADGRB2, ADGRB3, ADGRL1, AGAP2, AJAP1, AKAP5, AMER3, AMIGO1, ANK2, ANKRD34C-AS1, AP3B2, APBA1, APBA2, ARF3, ARHGAP44, ARHGEF9, ARK2C, ASTN1,
ATL1, ATP2B1, ATP2B2, ATP2B3, ATP6V0A1, ATP6V1G2, ATP6V1H, ATP9A, ATXN7L3B, B4GALNT1, BCL7A, BEGAIN, BEND6, BRINP1, BRSK1, BRSK2, BSN, BTBD9, BTRC, C1QTNF4, C2CD2L, CA11, CACNA1B, CACNA1E, CACNB4,
CALM1, CALM3, CALN1, CAMK1D, CAMK2B, CAMKK1, CAMKV, CAMTA2, CASKIN1, CCSAP, CDH10, CDK5, CDK5R1, CDK5R2, CELF4, CELF5, CEND1, CGREF1, CHRNB2, CIT, CLVS1, CLVS2, CNKSR2, CNNM1, CPLX1,
CPNE6, CRACDL, CRTC1, CSMD1, CTXN2, CXXC4-AS1, CYFIP2, DAGLA, DCTN1-AS1, DGCR5, DLG2, DLG4, DLGAP1, DLGAP3, DNAJC5, DNM1, DPF1, DPP6, EFR3B, ELMOD1, EPHX4, FAIM2, FAM171A2, FAM234B, FAM241B,
FBXL16, FBXO41, FBXO44, FRMPD4, FRRS1L, FSTL4, FUT9, GABRA4, GABRB2, GABRB3, GABRG2, GAD1, GAD2, GDAP1, GDAP1L1, GDPD1, GLRB, GNG3, GPM6A, GPR12, GPR158, GPR158-AS1, GPRASP3, GPRIN1, GRASLND,
GRIA2, GRIN1, GRIN2B, HPCAL4, HRH3, HTR5A, HTR5A-AS1, IDS, IQSEC2, ITPKA, JAKMIP1, JPH3, JPH4, KBTBD11, KCNA1, KCNA2, KCNIP4, KCNJ9, KCNK4, KCNQ2, KCNQ3, KCNT1, KCTD8, KIAA0319, KIAA0513,
KIAA1549L, KIF1B, KIF3C, KIFC2, KIRREL3, KRT222, LGI1, LHFPL4, LINC01284, LINC01963, LINC02389, LMTK2, LMTK3, LRRTM2, LRRTM3, LZTS3, MAGEE1, MAGEE2, MANEAL, MAP3K10, MAP7D2, MAPK1, MAPK8IP2, MAPK9, MAPRE3,
MAPT, MIR124-2HG, MIR600HG, MIR770, MOAP1, MTMR7, MYO5A, MYT1L, MZT1, NAP1L2, NAPB, NCDN, NCEH1, NDRG3, NDRG4, NDST3, NECAP1, NETO2, NEURL1, NMNAT2, NOL4, NSF, NSG2, NUDCD3, NYAP1,
OLFM3, OPCML, PABPC1L2A, PACSIN1, PAK5, PCLO, PDZD4, PDZD7, PGBD5, PHYHIP, PIANP, PPP1R16B, PPP3CA, PPP3R1, PPP4R4, PREPL, PRKACB, PRKCB, PRKCG, PRKCZ, PRMT8, PRRT1, PRRT3, PSD3, PTPRN2,
PTPRR, RAB15, RAB3A, RABL6, RALYL, RAPGEF4-AS1, RBFOX1, RGS7, RIMKLA, RIMS4, RIPPLY2, RIT2, RPH3A, RTN1, RUNDC3A, RUNDC3B, SAMD12, SAMD14, SCAMP5, SCN2B, SCN3A, SEPTIN3, SEPTIN5, SEZ6, SH2D5,
SH3GL2, SLC12A5, SLC25A23, SLC32A1, SLC35F3, SLC4A10, SMIM13, SNAP25, SNAP25-AS1, SNAP91, SNN, SNPH, SNTG1, SNX32, SOWAHA, SPATA2, SPOCK2, SPTBN4, SRGAP3, ST8SIA3, STMN3, STX1B, SULT4A1, SV2A, SVOP,
SYN2, SYNJ1, SYNPR, SYT3, TAGLN3, TBC1D24, TEF, THRA, TMEM161B-DT, TMEM240, TMEM59L, TRAPPC6B, TRIM9, TSPAN7, TSPYL1, TSPYL4, TTBK1, TTC7B, UNC13A, UNC5A, UNC80, VPS26B, WDR17, WNT8A, YJEFN3
